# GOBP_MEIOTIC_CELL_CYCLE_PROCESS_INVOLVED_IN_OOCYTE_MATURATION

Organism: Homo sapiens
Source: MSigDB 2026.2.Hs, GO biological process

meiotic cell cycle process involved in oocyte maturation

Members (6):
- EDN1 (endothelin 1)
- EDNRA (endothelin receptor type A)
- LSM14B (LSM family member 14B)
- NPPC (natriuretic peptide C)
- NPR2 (natriuretic peptide receptor 2)
- YTHDF2 (YTH N6-methyladenosine RNA binding protein F2)

Exact source: GO:1903537
